Gene set: small thoracic cavity
Species: Mus musculus (genes given as human orthologs)
Database: Harmonizome dataset MPO Gene-Phenotype Associations
Description: reduced size of the cavity in the vertebrate body enclosed by the ribcage between the diaphragm and the neck, and contains the lungs, heart, thoracic aorta, pulmonary artery and its branches, thymus gland, and the respiratory airway (Mammalian Phenotype Ontology, MP_0004734)
Link: http://www.informatics.jax.org/searches/Phat.cgi?id=MP:0004734
Set type: phenotype
Association: gene-phenotype associations from phenotyping studies of knockout mice
Measurement: association by various assays depending on phenotype

Genes (11):
ACAN, ATR, CCN2, CISD2, FGF18, FGFR3, FGFRL1, ITPK1, PTHLH, RIPPLY2, UNCX
